# negative regulation of blood vessel morphogenesis

Organism: Homo sapiens
Source: Harmonizome dataset GO Biological Process Annotations
Set type: biological process
Association: gene-biological process associations from curated gene annotations
Measurement: association by literature curation

Any process that stops, prevents, or reduces the frequency, rate or extent of blood vessel morphogenesis. (Gene Ontology, GO_2000181)

Genes (66):
ADGRB1 ADGRB2 ADGRB3 AGT AMOT ANGPT2 ANGPT4 APOH CCL2 CCR2 CNMD COL4A2 COL4A3 CRHR2 CX3CR1 CXCL10 DAB2IP DLL4 FASLG FOXC1 FOXO4 GDF2 GHRL GTF2I HDAC5
HHEX HOXA5 HRG IL17F ITGB1BP1 KLF4 KLK3 KRIT1 MAP2K5 MMRN2 NF1 NOTCH1 NPPB NPR1 OPTC PDCD10 PDE3B PF4 PML PTPRM RGCC ROCK1 ROCK2 SEMA3E SEMA4A
SERPINE1 SERPINF1 SPARC SPINK5 STAB1 STAT1 SULF1 TEK THBS1 THBS2 THBS4 TIE1 TNMD VASH1 WNT4 XDH

Link: http://amigo.geneontology.org/amigo/term/GO:2000181
